PLEKHH1
Homo sapiens, Harmonizome dataset Pathway Commons Protein-Protein Interactions

pleckstrin homology domain containing, family H (with MyTH4 domain) member 1.  (NCBI Entrez Gene Database, 57475)

Link: http://www.ncbi.nlm.nih.gov/gene/57475
Set type: interacting protein
Association: protein-protein associations from low-throughput or high-throughput protein-protein interaction data
Measurement: association by data aggregation

Genes (765):
ABCA1, ABCA9, ABCB1, ABR, ABRA, ACACA, ACACB, ACAP2, ACOT11, ACTC1, ACTN4, ADAM10, ADAMTS20, ADNP, ADRM1, AGK, AGPAT1, AHNAK, AHNAK2, AIDA, AIFM2, AJAP1, AKT1S1, ALPK3, ANKRD11,
ANLN, ANXA1, ANXA11, ANXA2, ANXA3, ANXA4, ANXA5, ANXA6, ANXA7, ANXA9, AP1G1, AP1M2, AP2A1, AP2B1, AP3D1, AP4B1, ARAP1, ARCN1, ARF1, ARF4, ARFGAP1, ARG1, ARHGAP35, ARHGAP8, ARHGEF10L,
ARID4B, ARID5B, ARL1, ARL2, ARL6IP1, ARL8A, ASAH1, ASPSCR1, ATG5, ATG7, ATM, ATP5F1C, ATP5PO, ATP6V0C, ATP6V0D1, ATP6V1A, ATP6V1B2, ATP6V1C1, ATP6V1C2, ATP6V1D, ATP6V1E1, ATP6V1G1, ATP6V1H, BAHCC1, BAZ1A,
BAZ1B, BCAP29, BCAP31, BCCIP, BET1, BICRA, BIN1, BLOC1S5, BLOC1S6, BPTF, BRD10, BRWD1, BUB1, C4A, CAB39, CACNA1G, CACYBP, CADPS2, CALCOCO2, CALD1, CALR, CANX, CASK, CAVIN3, CBFB,
CCDC50, CCM2L, CCND1, CDC26, CDC42, CDC42BPB, CDC42EP1, CDC5L, CDIPT, CDK1, CDK4, CDK5, CDK5RAP2, CDV3, CENPV, CEP170, CEP55, CFAP91, CFL1, CHAF1B, CHD3, CHD4, CHMP1A, CHMP1B, CHMP2A,
CHMP5, CHP1, CISD2, CKAP4, CKAP5, CLEC11A, CLSTN1, CLTA, CLTC, CNN2, CNOT11, CNOT4, CNPY3, CNTN5, COG3, COG4, COMMD3, COPB1, COPB2, COPE, COPG1, COPZ1, CPNE1, CPNE3, CPSF2,
CROCC, CSF1, CSMD2, CSNK1A1, CSNK2A2, CTBP1, CTNNB1, CTNND1, CTR9, CYBA, CYP2U1, DACT1, DCTN2, DCTN3, DDX24, DDX47, DDX51, DENND3, DENND6B, DGKK, DGKQ, DHX58, DIAPH1, DIDO1, DIP2B,
DIRAS2, DNAH8, DNAJB12, DNM2, DNMBP, DOCK1, DOCK5, DOCK6, DPM1, DST, DUSP15, DUSP3, DYNC1H1, DYNC1I2, DYNC1LI1, DYNC1LI2, DYNLRB1, ECSIT, EHD1, EHD4, EHHADH, EIF2B1, EIF2B2, EIF2B3, EIF2B4,
EIF2B5, EIF2D, ELFN1, ELMO3, EP400, EPB41L2, EPC1, EPHA2, EPS8, EPS8L2, EPS8L3, ERBIN, ERGIC1, ERGIC3, ERLIN1, ERLIN2, ERP44, ETV3, ETV6, EXOC1, EXOC2, EXOC3, EXOC4, EXOC5, EXOC6,
EXOC7, EXOC8, EXOSC1, FAF2, FAM117B, FANCM, FASTKD1, FERMT3, FGD4, FLNA, FLNB, FLOT1, FN1, FNBP1L, FOSL2, FOXC2, FRMD6, FRMPD3, FRMPD4, FZD10, FZR1, GAA, GABRR1, GBF1, GDI2,
GEMIN5, GFPT1, GIGYF2, GLYR1, GNA11, GNAI1, GNAI2, GNAI3, GNAS, GNB1, GOLIM4, GOLPH3, GOPC, GOSR1, GOSR2, GPR158, GPRC5A, GRB2, GRIPAP1, GSK3B, GTF3C4, H1-1, H2AC4, H2AZ1, H2BC14,
H3-3A, HADHB, HCFC1, HCFC2, HGS, HIRA, HK1, HLA-C, HNRNPC, HOOK1, HOXA10, HOXB5, HSD17B4, HSPA1B, HSPB1, HTT, IGF2BP2, IL16, IL1B, ILKAP, IMMT, INSM1, IPCEF1, IQGAP1, IQGAP2,
IQGAP3, IST1, ITGAL, JAK1, JUN, KALRN, KANK2, KARS1, KCNG3, KIAA0319, KIF12, KIF1A, KIF20B, KIF2A, KIF4A, KIF5B, KIFC1, KLC1, KLC2, KLC4, KLF10, KMT2A, LAMP1, LBX2, LCN12,
LGALS1, LGALS7B, LGMN, LGR5, LIMS1, LIN7C, LMO7, LOX, LRCH4, LRP10, LRP1B, LUZP1, MAD2L1, MAGEB10, MAGI1, MAP1A, MAP2K3, MAP2K4, MAP3K1, MAP3K5, MAP3K7, MAP7D1, MAPK1, MAPK14, MAPK3,
MAPK7, MAPK8, MAPK8IP3, MAPKAPK3, MAPRE1, MARK2, MAST4, MATN4, MAX, MCF2L2, MCM2, MCM4, MCTP2, MED12L, MFHAS1, MIB1, MIDEAS, MOSPD2, MRGBP, MRPL14, MRTFA, MTOR, MTRF1, MUC3A, MUC5AC,
MVP, MYC, MYH9, MYO18A, MYO1D, MYO7B, MYOF, NAIP, NAPG, NAV3, NCAPG, NCOR1, NCOR2, NFIL3, NIBAN2, NOMO2, NPC1L1, NPR1, NPTX2, NRAS, NRBP1, NRDC, NSF, NSMCE3, NUDC,
NUP50, NUP98, OBSCN, OPHN1, OSBP, OSBPL10, OTUD4, PADI2, PALD1, PCBP2, PDCD4, PDCD6, PDCD6IP, PDHA2, PDLIM4, PDS5A, PDS5B, PFDN2, PGAM5, PGD, PHB1, PHB2, PHF20, PHF6, PIK3C2B,
PIK3R1, PIN1, PITPNA, PITPNB, PITX2, PKM, PKN2, PLA2G4A, PLA2G4B, PLEC, PLEK2, PLEKHA2, PLEKHA5, PLEKHA7, PLEKHF2, PLEKHG3, PLIN3, PLOD2, PLS1, PML, POLG, POLR3A, POP4, PPA2, PPIP5K2,
PPM1A, PPP1CA, PPP1CB, PPP1R7, PPP1R9B, PPP2CA, PPP2R3B, PPP4R3A, PPP5C, PRAF2, PREX2, PRG4, PRKAB1, PRKAG1, PRKAR1B, PRKAR2A, PRKCD, PRKDC, PRR11, PRRC2A, PSEN1, PSMA3, PSMC1, PSMD2, PTBP1,
PTK2, PTP4A1, PTPN1, QPCTL, RAB10, RAB11B, RAB11FIP5, RAB13, RAB14, RAB17, RAB18, RAB19, RAB1A, RAB21, RAB23, RAB2A, RAB33B, RAB35, RAB3GAP1, RAB43, RAB5A, RAB5B, RAB5C, RAB6A, RAB7A,
RAB8A, RAB9A, RABAC1, RABEP1, RABL3, RABL6, RAC1, RACGAP1, RACK1, RAD50, RAG1, RALA, RALB, RALGAPA1, RAN, RANBP1, RANBP17, RANGAP1, RAP1A, RAP1GDS1, RAP2B, RAPGEF4, RASL11A, RBFA, RBFOX2,
RBM10, RBM39, RBX1, RFX7, RHEB, RHOA, RHOT1, RHOT2, RIF1, RIMS1, RIMS2, RINT1, RMND1, RPL26L1, RPP30, RPRD2, RPS16, RPS2, RPS21, RPS27L, RPS6KA5, RRAS2, RRM1, RRP1B, RSF1,
RSU1, RTN3, RUNX1, RUNX2, SACM1L, SACS, SAMD9L, SAR1A, SBNO2, SCAMP1, SCAMP2, SCAMP3, SCARB2, SCFD1, SCFD2, SCP2, SDF4, SDHA, SEC11C, SEC22B, SEC23A, SEC31A, SEC61A1, SEC61B, SEL1L,
SEPTIN10, SEPTIN11, SEPTIN14, SEPTIN2, SEPTIN7, SEPTIN8, SEPTIN9, SERPINH1, SETX, SFT2D3, SGK3, SGO2, SH3RF1, SHANK2, SHB, SHE, SIGMAR1, SIPA1L3, SKP1, SLC25A10, SLC25A33, SLC30A9, SMAD2, SMAD4, SMARCA5,
SMC1A, SMC2, SMC3, SMC4, SMC6, SMTN, SMYD4, SNAP23, SNF8, SNPH, SNRPD2, SNRPF, SNX1, SNX12, SNX13, SNX14, SNX19, SNX2, SNX3, SNX4, SNX5, SPATA31H1, SPECC1L, SPTBN1, SQOR,
ST6GALNAC6, STAG1, STAM, STAMBPL1, STARD10, STARD5, STAT1, STAT3, STEAP3, STOML2, STX12, STX16, STX17, STX18, STX3, STX4, STX5, STXBP2, STXBP3, SUCLG1, SUCLG2, SWAP70, SYK, SYNE1, SYNE2,
SYNJ2BP, TAF2, TAGLN2, TAP1, TAP2, TBC1D4, TBL2, TDG, TEC, TENM2, TEX2, TFRC, TJP1, TJP2, TLN1, TLN2, TM9SF1, TMED10, TMEM131L, TMPRSS11A, TNFAIP8, TNFRSF18, TNPO1, TNR, TNS2,
TOM1, TP53BP2, TPH1, TPP1, TPX2, TRABD2A, TRAK1, TRAP1, TRAPPC3, TRAPPC4, TRIM24, TRIM28, TRPM1, TRRAP, TUBA4A, TUBB3, TUBB6, TUFM, TXLNA, TXLNG, TXN, UBA1, UBA52, UBTF, UCHL3,
UHRF1, ULK3, UNC93B1, UQCRFS1, URGCP, USE1, USH1C, USP10, USP36, USP48, USP8, USP9X, VAC14, VAMP3, VAMP7, VAMP8, VAPA, VAPB, VASP, VAV2, VIPAS39, VPS16, VPS18, VPS25, VPS26A,
VPS28, VPS29, VPS33A, VPS33B, VPS35, VPS36, VPS37B, VPS4A, VPS4B, VPS51, VTA1, VTI1A, WASF2, WASHC2A, WASL, WDFY3, WIPF1, XKRX, XPO4, XPO7, XPOT, XYLT1, YAF2, ZBTB18, ZBTB40,
ZC3H18, ZC3H7B, ZFHX3, ZFPL1, ZFYVE1, ZNF106, ZNF354B, ZNF541, ZNF586, ZNF703, ZNF740, ZW10, ZWILCH, ZWINT, ZZEF1
